Disease: Pitt-Hopkins syndrome
Species: Rattus norvegicus
Database: Rat Genome Database disease ontology annotations
Description: A syndrome characterized by intellectual disability and developmental delay, breathing problems, recurrent seizures, and distinctive facial features and that has material basis in heterozygous de novo mutations in the TCF4 gene in chromosome 18q21.
Identifier: DOID:0060488
Synonyms: PTHS; severe epileptic encephalopathy, with autonomic dysfunction; syndromal mental retardation, with intermittent hyperventilation
Parent terms: is a autosomal dominant disease; is a intellectual disability; is a epilepsy; is a syndrome; is a Hyperventilation
Child terms with annotated genes: cortical dysplasia-focal epilepsy syndrome (1); Pitt-Hopkins-like syndrome 2 (1)
Evidence codes: ISO sequence orthology; ISS sequence or structural similarity

Genes annotated directly (4):
- Cntnap2 (contactin associated protein 2): ISO from ClinVar PMID:18414213; ISO from CTD PMID:19896112; ISO from ClinVar PMID:25741868
- H1f4 (H1.4 linker histone, cluster member): ISO from ClinVar PMID:25081361
- Nrxn1 (neurexin 1): ISO from CTD PMID:19896112
- Tcf4 (transcription factor 4): ISO from OMIM; ISO from ClinVar PMID:12032737; ISO from ClinVar PMID:16199547; 2 more
